# Precancerous Conditions (part 2 of 3)

Organism: Homo sapiens
Source: Harmonizome dataset CTD Gene-Disease Associations
Set type: disease
Association: gene-disease associations by manual literature curation
Measurement: association by literature curation

Genes, continued:
SSR1 SSR3 TFDP2 P4HA2 SPINK1 SLC26A2 ATP6V1D CRY1 TOPBP1 SPC24 ESCO2 AKR1C2 RGS4 FCGR2B UGT1A10 PRSS8 FOXP1 IL13RA1 AKR1D1 TCOF1 RTN1 PPA2 GDPD5 SCAF11 CGRRF1
PCF11 BCKDK DCAF11 NSFL1C ERC2 SLC35B1 LONRF3 EEF1E1 WLS ERMP1 SBNO1 RYBP MYO7A HDHD3 ATP9A GPHN WWC2 ARL2BP TBC1D16 AKIRIN1 FBXL3 PRPF3 SKP1 PEX11B APOL1
RASSF6 ADAMTSL4 TNFAIP3 TNFSF11 LUC7L2 MYBPC2 FBXL7 ZIC2 FKBPL AQP9 CCR2 CHRNA4 UTS2R FAM110A ARMCX5 NFYB RPL5 BSCL2 DACT1 LSR GGH PFKFB1 SMO CSE1L ARHGAP11A
PRKAB1 LIMA1 PKP2 RIDA FGL1 LY86 F11R BARD1 SLC16A3 PAICS FOXO1 ELK1 CXCL3 TNKS2 ADSS1 ATP6V1C1 WAS UPP2 CDR2 SLC43A1 HIPK3 IGF2BP3 EPC1 PKMYT1 SEC23B
SUV39H1 EHD2 METRNL ZCCHC2 ZCCHC7 HECA RRAGC FAABTP RERG MYH14 APOBEC1 RPN1 OTUD1 FZR1 EPHA2 WARS1 TCP1 ADORA2B ELOVL5 RELB SKIL TMEM37 NRCAM VAV3 ANP32E
TSKU DMAC2L SCGB1A1 FLNC CRELD2 SNX10 TRIB2 SLC22A9 LMO7 HES6 SRSF3 IRF6 CHST14 PTRH2 NEK7 APPL1 ONECUT2 ZC2HC1A CDK10 RNH1 RNASEH1 GPR39 SMPD3 ERCC2 PSMA2
UBE2I STC1 PLAGL1 NTS FTL PFN2 FANCA SLC13A2 RECK RORC NABP1 SET PSMC1 NME4 SERTAD1 IDO1 SEMA3C NCAPD2 IQGAP2 ADCY2 SLC25A36 AGPS CHCHD6 CHSY1 NIT1
RFC1 HDLBP BLVRA RHBDF1 LIMK1 GALNT7 SNTG2 PFDN5 SLC39A7 ASPG HSD3B7 COBL KHDRBS1 MLPH PTP4A3 TIFA CCNT2 PGLYRP1 SYT12 SEM1 GTF2IRD1 NGF SLC1A1 ARC PVR
OSMR KNG1 UCP1 TOP1 PLA2G6 HFE IREB2 RAPGEF4 RHEB SLC16A10 IMPA2 STK17B PRKCH CALHM2 FBXO34 ACSM2A CYP4F12 SLFN13 NSMCE2 VBP1 SPRR2D PGR OGDH ASAH1 CD69
ATR C1QA EIF2S1 BEX2 CHPF PPAN PRTN3 RRP9 PPHLN1 COL17A1 RNASET2 ERCC3 PSMD7 CERS6 TCEA3 CUEDC2 RABGAP1 RNF19B KMO GABPB2 FER SURF4 JCHAIN AGFG2 SLC44A4
COQ3 BMAL2 DNTTIP2 RFTN1 DSG2 MATK LMO4 NECTIN2 SMOC1 CDC16 MICAL1 TSSC4 FIG4 MFSD2A HAPLN2 DERA SART3 RASAL1 MSH3 MKLN1 UBE2E1 TSPAN4 GGTA1P TMEM106B CLDN14
CCL11 AKR1C3 GSTZ1 GAMT HTATIP2 RIPK2 ALDH18A1 IFIH1 NR2F6 CA12 FDX1 NF1 ST13 TGFBR3 UQCRC2 MTHFD1 ATP2B2 PTHLH DNMT3B ITGA2 ATP7B SYNCRIP SLC22A4 PTMA FOSL2
S100G FOXN3 TIAL1 RAB27A IFI35 CBX4 POLE3 HLTF ARIH1 MXD3 EPN2 ABCD2 CAPZB CLN8 ARRDC4 RBM5 EHD3 STK17A SAP18 DNAJC9 FOXD1 SLC35D1 RPS16 LTBP2 TNFRSF14
DAO MOCOS SPRY1 PANK1 USP3 PPIB AGRN AGO2 TSC1 CYGB MEF2A ARPC1B PSMC3IP ITPR3 BGLAP ITCH KIFC2 SEC14L4 SERPINA4 FRAT1 SCFD2 SOWAHC SETMAR PAQR8 SDSL
FLOT2 DERL2 RASSF7 TUBB1 RCHY1 PRKAG1 AMY2A TSPAN1 RUNX1 CYP2C19 FCER1G HSD17B12 POLG IFI27 TSHR FBLN5 SLC15A1 CCL8 SCARB2 CARS1 CLDN5 CDK7 STK39 PDK3 SPRED1
SIGIRR MAP3K13 ZFPM1 LZTR1 RAD51B BCL6B SCLY PAFAH1B3 NPTX1 AAMP FBXW9 JDP2 PGAP2 EML2 DUSP16 PLXDC2 H2AC6 SLC26A6 SACK1D MYO18A IL24 NR5A2 HNRNPA2B1 KLK3 SIGMAR1
ATP7A XRCC5 IFI30 LRP1 CRISPLD2 NPY1R HSD17B6 EIF5A ARHGDIA ELAVL1 GUCY1A1 GM2A KLHL13 ARCN1 RABGEF1 CERS5 TRIP6 TM9SF2 CEP70 DCAKD SETD4 ANKRD46 PRSS35 CACNB4 ARSG
SUSD3 NXT1 APTX NIBAN2 TMT1B ATP11A LIPH SEC61G RBBP9 DMXL2 MRPL33 RBM47 TMEM116 RGS9 PDP2 MSRA PKIA KIF3A KLF7 DSCC1 REV3L KPNA4 CALML4 ABHD3 PCYT1A
SERPINF2 SLC3A1 FCGRT RPL41 BCKDHB SRPRA FGFBP1 CYP4F2 ADD1 CAMK2A VDAC1 SORBS1 NID1 NRP2 INHA DKC1 CSAD ATF1 CAD BCL10 SCNN1A CD38 MT-CO1 MT3 DAB2
COL14A1 MTARC1 LRP4 ABTB2 PELO LRIG1 EFEMP2 NDUFB2 LGR5 KCNJ5 AIFM2 PDLIM3 FILIP1L DEPDC1B COX7A1 WNT11 FAM162A C4B AZIN1 CCT5 SMARCA4 GAP43 DZIP1 SSH1 EFL1
PGPEP1 KRT6A CDH16 HEG1 FBXL5 PRKG2 RAD1 RBKS CGN LANCL1 ORMDL3 TXNDC16 TNNT3 SLC33A1 UTP20 CDC37L1 PRSS12 MIA CEMIP2 TRMT6 PRR16 MIS18BP1 STYX UBE2E2 SPRR2A
ITGB4 NBN HNRNPH1 MSN NME2 TP73 ALDH1A2 MYH6 PAQR9 ARPP19 RPL8 CAMK2G JAK3 PMM1 IER5L DDX6 NUP88 TRPM4 RAPH1 ACVRL1 PARP14 MLEC PDLIM5 MCCC2 CHRNE
FGD4 CARD10 MYOG SF3B1 DPP3 GIPC2 MAFB CALM3 LRP2 ENTPD5 LCP1 H3-4 CAST TRAF6 GNRHR LAMC1 EIF4A2 CD27 MRPL16 DOCK10 HNRNPM OTUB2 GATAD2A SEH1L ICMT
EXOSC5 ATP6V0B AHSA2P CD109 PXK MYRIP EPHB4 MTHFD2L CDC73 SPEG PKN2 CA13 PIGP PNRC2 C1GALT1C1 NOL8 AFM PRMT3 CD1D SEPTIN6 EIF2B3 FIGN PRRG4 RASAL2 CDC50A
PAN2 LIMCH1 CKAP4 PXMP2 DACT2 STBD1 ARHGEF2 PGM2L1 H2BC5 H2BC4 SLC39A6 SLC20A2 NEU1 SLBP PPP1R1A TENT5A ADAMTS9 RIT1 KLF11 CBFB LAMA4 TSPAN7 RAD18 USP1 POU5F1
MEF2C SLC9A1 PATL1 MEGF8 EIF3J HAUS3 PJA1 TXLNA PPIL2 SF3A2 CEP83 FLNA LOXL2 NOCT IVL C9 PPP3CA PRKAR2A SERPINB8 CRHR2 ENDOD1 FXYD2 STEAP1 ABCA5 ADRM1
PRICKLE1 NAB1 SMPDL3A CXCL16 CDC42BPA SRPK2 PSMB2 TPD52L1 ROCK2 BCL2L2 NIPAL2 TAF7 CLCA2 PTBP2 CIB2 TMEM184C LHX6 CENPL CHD9 CDK12 UVRAG ASCC3 SPRR1B RO60 SART1
LRRC8D BCAR1 HABP2 EIF2AK2 TM6SF2 SLC25A12 ERBIN BBS2 MRPL4 NDUFC2 C2CD2 ABHD12 ARHGAP10 PHTF1 NDN BPIFB1 TMEM86B LINC00261 DYNLL1 ATRX CDH11 PRDX3 RPS6KA1 RAB27B PLAC8
LRP5 AUH RUNX1T1 ABHD5 STARD4 KIF18A CSNK2B TRAF5 SIRT2 GPR137B PASK GJA4 HINT1 POLR2A PNPLA8 TNIK ATG7 HSD3B2 MYCN FGF7 HEXB LTA CPN2 MKRN2 UTP25
ZBED3 PSTPIP2 STAP2 KRT75 RNF7 PPP4R3A MED11 RAI2 UPK3A SLC25A17 SCYL3 ORC5 RPL7L1 TRIM39 TBC1D24 GHITM GPR146 LYPD1 MLYCD SDCCAG8 SLC6A20 DMRT1 SLC17A8 IRAG2 ARIH2
TRRAP SPIN4 PDE8A FEM1C HSPBAP1 COPG1 NEB SAXO6 RTN4IP1 PARM1 IARS1 PHKG2 CYP2U1 TTC39B SNX9 ATE1 GRHL1 SH3PXD2A TLCD4 RGS20 PTS AKR7A2 OGT SOX17 BECN1
TDG HNRNPR SLC6A12 UBQLN1 TMEM158 SDHB PGM3 TPR MYL1 NCEH1 LATS2 MOGAT1 VAMP8 YARS1 CLTC RPL15 MYO6 GABARAPL1 ARPC2 ITPR2 MAP1B NFATC1 CSNK1A1 NCOR2 IDH3A
CXCL11 EPO SLC1A3 TSPAN12 NUS1 OAZ2 LHFPL2 OTUD7B CLK3 TRIM27 STARD13 PURB CD3E CCDC86 ECHDC2 RNF6 GNG12 RNF213 GOLGA2 PMPCB POLD2 DOK4 MCFD2 OIP5 NEIL3
HOPX ITSN1 CD53 DHX9 MYL2 DNAJA4 GMFB TRPV2 SLC26A4 PSMA6 SLC12A3 HJURP RPL22 CAMK2D MT1G PSMA1 PSEN1 GAST NKAIN1 MGA ALG3 ANAPC7 STIM2 TTC17 COQ5
HOGA1 ESAM ALG9 TUBD1 AMDHD1 VPS37A UGGT1 FBXL12 SLC5A11 ARHGEF19 MSC NOL7 GGNBP2 PLEKHG2 RALGPS1 DENND3 MRPS33 PROZ MTFP1 CC2D1B CACHD1 RAC1 CDCA2 DEPP1 ILF3
SLC4A2 PRKD1 IL4R RIGI GALE DDX21 DUSP14 LMAN1 SLC67A1 OAF TNFRSF11A CEP72 EMC2 ADAM33 SLC22A13 CFTR NEURL3 RFFL FANCL UBA2 CHCHD3 AHCTF1 LIMS1 DDX39B AKTIP
CELSR1 PGM2 SPINT1 TPH1 EVI5 CDK14 MAGED1 COXFA4 GYPA RPE65 SLC30A5 SH3BGRL3 PEX13 OSBPL3 NUAK1 FNBP4 SRSF7 GOSR1 TCP11L2 AP2M1 ZSWIM6 AMHR2 NAA38 ST3GAL2 PLEK2
SMPX SLC19A1 PAWR ACTG2 JPT1 PDGFC UBE2D3 CDK5R1 CX3CR1 PTGFR NUDT7 SPRY4 TRIM16 SMARCA2 RPL17 PPM1A RPS8 ELOVL3 BAG1 RPS6KA3 MAL PTGER4 FUT2 UBE2G2 EDF1
RAB40C MIR93 ECM2 CRYBG2 PRPF39 DMXL1 SULT1D1P GLIPR2 ABLIM3 NLE1 BLTP3B DYNLL2 BCO1 LMOD1 AGXT2 CPA5 RPL4 RABIF KDM7A HDAC11 STT3A STAB1 ITPK1 EPN3 GSTO2
ANXA8 RAB7A CTDSPL MSRB1 STRBP EZH1 MPP7 GORASP2 SLC39A11 SLC43A2 TOR1B PJA2 SNRPA1 ECEL1 SEMA6D ADCK2 SLC5A9 TMEM98 OXR1 CARMIL1 LMTK1 GCA OTUD5 PLEKHA2 PUS10
SNU13 ST6GALNAC2 PRPSAP1 AKR1C1 CYFIP2 RIF1 PDP1 EFHD1 H4C3 DKK3 CST6 NOG ATP5F1E FZD4 MSLN SLC19A2 TOMM20 MANF DPYSL3 PSIP1 CACNA1A SLCO3A1 CD48 CYC1 ANKRD23
AMY2B LPAR1 MALAT1 GNAI2 MT1X PLCG1 CD86 MAPKAPK2 SFTPB S100P PLOD3 ADAM9 RPL3 ADCY7 GAB1 ATP5PD SCPEP1 RBM39 TTN ABCF1 PPP3R1 KLF15 ALDH9A1 PPP2R2B GBP1
PDSS1 EEIG1 ANAPC5 C8A MYADM INPP4B GLG1 DAPK2 ATOSA NPPA H2AZ2 HSPB3 KANK1 FZD8 SCN3B PPFIBP2 SLC51A PFKFB2 RTP4 CEP57 GNAL LARP6 PNKD TOMM70 CORO1C
MIDN CCT8 FASTKD4 PHB2 GFOD1 TMEM176A ASF1A HPCAL4 SCARA5 NDUFS2 RPS13 ARL5A SPA17 BST1 SLC48A1 RPL28 ELOVL7 CD2AP EP300 CTSW ITGA10 HM13 CERS2 ABRACL DHX32
PTCHD4 ZNF106 LENG1 MLANA UNC5CL IL33 IL7R CASP4 ARTN GOLGA8A ELAC2 RABAC1 STAMBP APBB3 MTREX DENND4A HYLS1 UBAP2L OSTF1 MYOZ2 AP3S2 DHX30 OIT3 ADH6 ABI3BP
S100A2 SGTB FAM89A SYNGR3 PARP16 B3GALNT2 OSBPL5 MEGF6 PIGK CDK5RAP3 TANC2 ZDHHC13 IFI27L1 LCMT1 STAM CLEC3B MIB2 LRRCC1 ESRP2 DLK2 TAF13 VGLL4 HPS5 CDC34 GART
PRF1 TNS3 DDR1 FGL2 PPBP BMF FNBP1 CLDN2 CCS BCHE GDNF PPP1R1B UCP3 UBE2J1 PCSK2 SAMD4A DAAM1 DIAPH3 MFHAS1 TRERF1 NDC1 ABHD6 LIMK2 DGKA PEG3
SP5 PLSCR4 CD2BP2 RGL1 HOMER2 PCOLCE2 MYCBP P2RY6 SNRPA IRF5 ECI2 IDS ST3GAL4 NEBL RASA1 RASGRP1 GARS1 RPL7 TM7SF2 BIN1 MAPK13 AK3 COL8A1 ESRRG MVK
CD4 DNM1L RPL10 HIVEP1 NPY FGFR2 AHNAK NOS1 SHBG UNC50 WNT6 MPHOSPH8 PWP2 CHCHD2 SLC75A1 ISY1 RPP40 RESP18 PTTG1IP AMMECR1L WASHC3 ZHX1 SEC22B ACSM5 PPDPF
KANK2 TULP4 MAN2B2 KCNJ10 SMG1 NTAN1 ZNF395 XPOT EMC9 DERL3 COQ2 A1BG KRCC1 PPP1R18 TUT7 TMEM147 HYI PEX5 SNX24 PPP4C PAK4 ING4 FAU RNF26 WBP1L
TMEM117 PNLIPRP2 C1GALT1 PPT1 ANAPC1 PSMD14 KLC1 WDR4 SALL1 AQP5 EXOSC4 PIN1 GPRC5C IL32 NPR2 FARS2 CNDP2 BORA CLCN5 CTPS2 NME3 TREM2 CYB5R1 HAAO FLG
SMARCA5 MORF4L2 RPS4X RPL24 TMOD1 MXI1 GNA13 KDELR3 ABCC8 HSPB6 GNRH1 S100B HK1 CDIP1 TMEM138 GCOM1 NLRC5 ABHD17B SMG5 NAA16 SCAF8 LIPA ZNF79 YWHAH AQP7
GSK3A OGA GK CSNK1D CORO1A POU2F1 MYD88 SLC38A1 ITGB7 CD58 FAM20C SH3BGRL HSPB7 PDGFRL ABHD1 REV1 ATP6V0C DNAJB2 CD3G RASGRF1 SLC44A1 CNN2 ATG12 NEAT1 CD200
MUTYH SASH1 RIPK4 DLEU2 SDHD LZTFL1 RPS14 SC5D SPTAN1 FBXO11 ADPGK EPB41L2 KLHDC2 GPC6 RILPL2 TPCN1 COPS5 ERCC8 HKDC1 HOOK1 RREB1 MRPS25 MAEA NIFK PAQR7
UBIAD1 GPAT4 FAM171B SCTR QRSL1 SSTR4 SLC30A6 SH3BGRL2 MICALL1 MICALL2 TRIM11 IPO11 PEX1 PTPRB PANX2 ANKHD1 NPNT GDF11 EARS2 PACSIN3 STX17 SLC5A3 LPO IL6R MBNL2
HSD17B1 ATP5F1C FERMT2 UBTF CCAR1 ZMIZ1 DPT DDX39A UQCRB AHSA1 CKAP2L PAPSS1 SRPRB IDH3B GMPPB STK38 TACC2 SLC39A1 PLXNB2 CELF1 SLC26A1 BAZ1B RBBP7 DEDD2 SEMA3B
GPM6B SCAMP1 ASRGL1 RP2 CYP2B7P TG SLC4A1 UBB SLIT2 FBN2 SLC39A10 TTC3 NR1H2 ATP5MC1 MYH9 SRD5A1 EGR3 OLR1 PDE5A ERGIC2 SGSM3 KYAT3 PXYLP1 RPAIN CEMIP
ISLR SUCNR1 DYNC2LI1 MAT2B CCDC50 FICD LRATD1 TWF2 MECR RDH16 UBASH3B LMBRD1 LARP4 BRI3BP SUSD2 SIRT5 BLZF1 SMARCAL1 PNPT1 SIK2 QARS GOLGA3 ELF4 FPR2 SNRPE
PTPRH UBXN1 DYM EID3 CAPRIN2 BPHL ARPC5 TTC7B USP47 DPP8 STMN3 STUB1 PTPN12 MACROD1 G3BP1 COX5B USP9X GTF2H1 CTSZ PLD3 DOCK8 ABCB6 PTPN21 CHI3L1 NIPBL
TMED9 POLR3K ARHGAP26 ROR1 KPNA3 MST1 CHAF1A ITIH1 MYO10 EVL DRAM1 TPBG UQCRFS1 MAP3K6 GRB7 PEPD GPATCH4 ZMYND8 CS PIM3 USP7 HAO1 ABLIM2 SLC35F5 EDC3
COPS6 SNAPC4 CYS1 DXO TPK1 IQCB1 SDK1 SNORD22 ZZZ3 ASPHD1 FASTKD1 CYP21A2 SDHA TP53I3 KYAT1 RAMP2 EIF4G1 PDPK1 ATP1A1 UOX CTCF DNAJC10 AQP8 AMIGO2 RAP1GAP
RGS19 CYP2R1 NHERF2 PIK3C2A ATP5MF MFN1 CLEC2D FARSB FNBP1L CHRNB1 TAX1BP1 TIMM9 GNAT1 GPI GFPT1 COX8BP CD276 SCG5 CISD1 ARHGAP5 FARP1 BCKDHA BCL11A OGFR ILF2
PCSK4 HLA-DMB NUP107 VAV1 DOCK7 IGSF8 FAHD1 UPF1 NEDD1 WDR5 RARS1 EVA1A TP53BP2 PLSCR2 RNF19A CLP1 ACVR2A CARD6 PHYHD1 JPH3 LDLRAD4 ZC3H8 GALNT11 SPTLC3 SLC66A1
EYA3 RHOD FARSA PLA2G15 HACD4 ANKRD44 RBM38 UGGT2 ACOT12 PPP2R3A NUDT9 MCEE NXPH3 CUTC ARFGAP2 NEK1 TERF2IP PKDCC SOX7 RPL22L1 STK40 NUBPL DNMBP METTL1 ARL8B
TMEM106C SPCS3 GPX8 HMBS RHOC PPP1R10 F8 CCNA1 APOC3 LPCAT1 PIMREG CDC42EP3 RPS24 MIR34A MPZL1 LPXN ITPKA SEC31A PLA2G1B PRDM2 G2E3 PLPP2 NME7 MATR3 KDELR2
RAB3B APOBEC3B CAVIN1 RBL2 NPC2 EPOR VHL PRKACA AXIN2 TXNRD2 PDE4B ART1 DHDDS DOHH INVS EIF3K ALG14 MAST3 HMG20A COL26A1 DNASE2 SUPT6H CPED1 INTS6L TRIM31
COMMD8 NOMO1 YIPF1 PTPN18 SYT5 NGLY1 MTM1 COX7A2L PCDH17 ZFTRAF1 PMM2 APBA3 STAB2 ATL1 OSBPL10 FAM110C GOLIM4 SPP2 UBE2M TRAFD1 MARCHF2 TMEM177 OTULINL GAK MYL11
CFL2 NARF OAS3 LRP11 S1PR5 MSRB2 STK25 RBMS3 SF3B4 SUMO3 CAPN7 MDC1 FECH MYLIP ANXA6 SOX2 SPRY2 AADAC ENTPD2 NRGN NPL CENPN NARS1 TRIM63 PPIC
EXT1 SPAG9 FBXO9 PRKAB2 HES5 PCLAF CXXC5 GAS2 SNRK PICALM RXRB ZNF593 TMEM82 PPIF GNAQ SRSF2 ANGPT2 SST APEH SERINC2 DNAJC12 PDE2A CTNND1 NDUFA5 PSD3
ST14 MCF2L VPS13D CDC42EP1 HLA-G NAPEPLD LSM6 BLOC1S6 USP36 COPS4 RICTOR DNPEP SLC22A23 DNAJC15 KLF1 HSPA13 SPG7 ARHGAP45 SEC11C NRBP2 PORCN ATP6V0D1 RNF141 GREM2 SLC38A10
MMP17 GNB4 POPDC2 PLS1 CENPQ ABCA3 GMPPA ZFAND6 QTMAN LGI1 IGHM CORO1B BPGM UHMK1 CD2 IL4I1 RCOR1 HNF4G FPGS PIK3AP1 GMPR CELA2A THOC2 RAB3C CBR3
ESRRA FOXN1 MRPS17 OCIAD2 DNTT MTIF2 HOXD8 NSUN5 ASAP2 SMNDC1 BIN3 TMPRSS15 DNAH5 CLASP1 EMC8 ARHGEF25 HIC2 NUDT12 TMEM214 MTERF2 TM4SF5 CYB561D2 CPNE2 DHDH E4F1
HMGXB4 PUF60 ZDHHC16 MIR200A CNOT1 LENG8 SOCS7 THSD7A ASB6 NEURL2 OTOF BTBD9 TNNT2 RALA CASK DDAH2 HMGN3 HMGN2 TACC1 INA HIBADH EDEM1 CAMP LHFPL6 SERP1
GOLGA4 RAB4A BBX DAP3 DECR2 YAP1 TRAF2 PODXL SIPA1L1 CDCA4 ZFP91 UPF2 CDYL APBB1IP RPS21 CBX6 MCM8 FBXO31 LAD1 HIP1 PDCD10 ATXN10 CD84 ANGPTL3 FEM1B
HIRIP3 KDM5A PBX3 PNKP DENND5A RIPOR2 SLC25A45 SLC46A3 DNM1 GUK1 REG3G PTGFRN CENPS FAM43A HLA-DRA KAT14 PHKA2 ORC4 MYH2 GBP3 SLC6A3 PDXK ARRB2 TMPRSS2 SHANK2
VSNL1 PDPN RABGGTB EDN2 FOXP2 COCH TARDBP CSTF3 GCKR MPEG1 ATP6V1B2 COX6B1 NDUFAB1 NUP58 NR5A1 ZNF440 TYR FKBP1B HPGDS ABLIM1 STRA6 B4GALT1 PTPN3 FZD5 RHBG
TANK AGPAT3 ARID5B NDUFA7 CCT7 LBH HMGCL UBE2Q2 GSDMD LPCAT4 MIR193A TMEM168 HGSNAT MPHOSPH10 ACOT11 TRAPPC9 VTI1B UBQLN4 MRPL46 ANGEL2 ZNF385B ATL3 SLC7A6OS AHSP POLL
BMERB1 MED9 BOLA1 ROGDI ZC3H7A PFDN2 ERLIN1 IRS4 VPS8 DHX57 ARPC1A MTRF1L PKNOX1 ATP13A3 SLC16A5 CTNNBL1 BMP15 BTBD7 CAMTA2 DRC8 SLC68A1 CTDP1 ZDHHC18 RANGRF ADSL
DEXI NDE1 MXRA7 TRAK1 DSE MS4A7 CR1L CSRNP2 STK38L GLRX2 RFX5 GNG5 GOLT1B BAG5 ARHGEF6 PIK3C2G MT1M SLC66A2 RBM8A GALNT2 DGKG APPBP2 CENPW POLR1H CDK13
MFAP3L COPZ2 SH3RF1 TLK2 SNRNP25 ANKRD17 ORAI1 NME6 CCDC68 ELMO1 AIG1 TRIM14 CCDC88A RCOR3 TUBE1 ABTB3 DMPK BRCC3 MIB1 UGT2B28 RPL14 GINS3 NUCB1 PES1 SLC2A8
KRT80 EIF4H HK2 CLIC4 SNAI2 SHH UPK2 MSL3B RPS4Y2 SPATA3 AVL9 MED12L SCGN CCK EIF4E DLX2 ANTXR2 ACBD3 CCNH DHRS7 FTCD MARCKSL1 SON AJUBA CDC7
SUMO1 NCOA3 TRPC6 ADRA2A CSNK1G1 RAPGEF3 MND1 AMMECR1 MRPL13 SCRN1 OAZ1 S100A14 PLXNC1 APPL2 HLA-E MGAT1 IRF2BP2 TMX1 C4BPA CSTF2 HNRNPH3 EYA4 CDKAL1 STEAP3 SPR
BIRC6 GLCE SOX13 DIXDC1 DNER SOX5 BBS9 PAK6 CD79B ARID4B STRN3 EFNB3 GNAS ELN HMGA2 EHMT2 DHODH PTBP1 TCN2 LTBR C1R RDH11 MTHFD1L RRAS CDH3
CLIP1 GAS7 SAA2 CYFIP1 RHBDD3 LZIC RIPPLY3 RNF126 AGGF1 HAGHL SBDS ACTR1B PRKAR1B IGDCC3 GLMN MIS12 RPE MED4 TOPORS OSBPL11 DHX35 DCHS1 EDEM3 TNNI1 ENPP4
SRSF9 ATP13A4 RC3H2 POLR2H RER1 MIR203A MRPS31 PTPDC1 SLC7A1 PSAP ALOX15 TRPV1 FKBP14 WNT10A UBA5 RPL7A ABCB9 CD99L2 EEA1 KLF3 CXCR3 MAMDC2 NMT1 ATP6V0A1 ME2
ATP5F1D SLC27A4 UBR4 PADI2 COPB2 GIT2 BCR RASSF5 HJV UBE2B PLP2 OXCT1 MTAP B3GALNT1 CRLS1 RALGAPA1 OSR2 EFNA5 ARHGEF7 TMEM14A COX7C RPS15 MBD4 NPHP4 B4GALT6
SLC12A7 ADI1 PPP1CB BCO2 ELOVL2 DUSP9 RNF144B IL17A PTPN11 VMP1 VGF NSD2 HNRNPA3 AFF4 SLC11A1 UBE2L6 SVIL PLPP1 TRPV6 IMPDH2 IL17RB PPP2CA GCNT1 MTARC2 WNT10B
SPART SLN PSMD13 CRADD GFM1 AMOTL2 DDHD1 WNT2B SNN MXD4 KIF18B NPEPPS TLN1 ACIN1 SLC30A7 SLC30A3 PDE7B TINAGL1 SEPTIN9 TRIAP1 SARAF ISCA1 PITPNM1 RALGPS2 TLE3
CRLF1 BAZ2B PCBP1 TEP1 GOLM1 LAT EIF1AX STXBP6 EIF4E3 ZNF165 CUTA CAPN9 HLA-F PWP1 PLA2G12B TPPP3 KBTBD2 SAMD9 ARFRP1 KDM2A KIF16B KCNT2 PHF7 KLHL4 ARHGAP21
CMTM3 TAF6 UTP11 NAP1L4 TBC1D23 TSN PPP4R4 SLC2A10 BTF3L4 SBF1 SLC37A2 KCNE4 FBXO6 SFXN5 MAP7D1 ZDHHC5 CEP63 RAB11FIP2 MAK16 PRRT1 MRPL34 NGRN POP5 CEP164 TECR
MIR99A USP8 H1-6 LRRC39 TJAP1 DRG2 SOWAHB WDR55 DCUN1D2 SMAP2 DMBX1 CYP4F3 QTGAL COL11A1 LIN7A HDAC3 HDAC4 MAPK11 PAPPA LAMP3 CTTN CDKN2D PLCB4 TAC1 CALCA
UCHL1 F2RL1 PARK7 CFP VPS13A MEIS1 FLRT3 SOSTDC1 SPATA7 BRWD1 WDR46 CYP2C18 PRKCSH TCF21 RNF145 FAF1 SBK1 USPL1 STAG1 SETD5 MUM1 RNASE1 CAMK1D ARSB NR2C1
TAOK3 SLC15A4 MOCS1 HEATR1 SMN1 DNAJC5 WASL MAX DVL1 SCAMP5 TMEM43 SEMA4D APH1B LGMN GNE ENG CRK ETFA EIF4G2 UGT1A4 MSX1 GLI2 SLC5A5 SOCS1 ITGB3
ERGIC3 RNF170 ACSBG1 ALKBH7 COQ4 TMEM64 SLC7A9 NUP160 LRRC41 MORC4 NDFIP2 DMTN TRIM21 SUN2 PIN4 REEP4 TCF15 PSTPIP1 NAALAD2 TMC7 ATOH8 NMNAT3 COQ9 NUDT18 SLC30A9
NUDT6 MARCHF6 ATXN2 SCOC AKR1C4 SERPINA11 CTR9 MED28 APOOL BTAF1 CFHR1 PIGF SPSB3 ATP13A1 UBAP2 POLR2G RPF2 STRN4 DYNLRB1 ACYP2 TMPRSS3 CAPN5 CRCP FCF1 FAM120B
PTGR3 MEGF9 SERGEF HBA1 NOTCH3 FANCI PLD2 DSP CCL19 HNRNPK CAMK2N1 TWIST1 MPG SOX11 SERBP1 BHLHE41 STAT4 COX4I1 HLA-DQB1 SLC17A5 RPL12 XRCC2 GDI1 ADIPOR1 SSRP1
GPC4 SERPINA5 ANP32B IRGM WFDC1 FJX1 PTGES2 AUTS2 ONECUT1 NIPSNAP1 UBR2 CD37 GALT PABPN1 SDC3 NDUFB8 NPDC1 LGALS4 DNASE1 RHPN2 NAA15 CA8 DOCK4 EFNA3 PTPRS
BBS4 TBL1X ACP2 RFWD3 SOCS5 PACSIN2 HR FMOD SUOX RIPK1 CALU PDGFB DLG1 MAP3K7 CRIP1 DBF4 ERBB4 VEGFD SLCO4A1 PAXBP1 CYP2J2 ZNF552 TYSND1 H4C12 ZBED4
APOO GLTPD2 SLC38A11 PPP6R2 SELENOI CROCC TMA16 GPR137 CNOT10 RGS8 KDM2B FXN QDPR PKD2 FNDC4 MACROH2A1 SMARCE1 CLK4 TLCD1 PIK3R2 RBX1 NFE2 GPRC5B NKD1 ATP2A3
LGALS9 RASSF2 CPB2 WSB2 TSC22D2 PLEKHB1 ATP8A1 GPR155 FA2H MED13L ACP1 PTPRN2 GLI3 PHLDB1 HTRA3 GIPC1 SYNGR4 ZNF235 CCDC162P ZNF511 PLA2G4D HPR HBG2 SKA2 MACROH2A2
HEMK2 DYNLT1 TSR1 SIAH1 AEBP2 NIT2 DCAF5 LEPROT RSAD1 METTL27 PHOSPHO1 CLPP ABHD17A SMYD5 DHRS7B PICK1 EIF3D PTPN9 CBR4 SLC19A3 SLC35E3 KLHL25 LOXL4 NRG2 PIEZO1
SGCG IBTK SURF6 ACY3 CDK18 NUDCD2 STX8 RPL38 PPWD1 SENP5 SAV1 UBE2Z SLC39A9 PGAP1 LYVE1 VEPH1 CDC123 SMAP1 MED21 MRPL3 TRHDE C1QTNF3 ABHD15 RNF186 CCHCR1
FKBP7 ARVCF DCT RPS6KA5 CD40 MT-CO2 ACSL6 NEDD4 MMP8 FLCN DNAJA2 DLAT TREX1 BCAR3 CDK5 PPP2R1A DNPH1 RIPK3 CNBP SRSF11 SEL1L PCYT2 AQP4 OGFRL1 CSF3R
TYK2 UQCRH WNT5B PRPS2 RAB23 STK4 EML4 RNF43 DPEP1 PKP4 WNT3A DHX58 GCDH ADAMTS4 SIX1 ARL5B TLE1 IRF2 SERTAD2 CSDE1 CDK9 AIMP1 AP1G1 PHF20L1 NEFL
ACE UGT2B15 LAMB1 TRIM2 MDH2 UNKL KLHL14 CYTH3 F13B RSF1 IMMP2L ISL1 NSD3 MIR214 TMEM204 NMRAL1 MCTS1 KLHL9 UBL5 BFAR PHC2 APOF TBPL1 DTWD1 TBCEL
CCDC28B IGDCC4 AMDHD2 MIR27B DDX52 PAIP2 NELFA TET1 OGFOD1 PPP4R1 BLOC1S2 ATAD3A DERL1 AFMID TNS4 ARSJ FLII REPS1 SS18 SLC25A47 ADTRP BICC1 DEGS2 HUWE1 TRIM33
H2AC8 ZBTB2 SEC23IP ATP6V1F RTKN2 SRSF4 SLC22A15 PKNOX2 GGT5 IFT27 IFT20 SH3PXD2B POLR2E SUPT3H FAM171A1 XRN2 ARHGAP12 ARMC10 GPRASP3 TMEM106A LDB1 MRTFB SLC6A4 WNT2 RASA3
RAPGEF2 PLCD1 PIDD1 SH3GLB1 DAB1 SRRM2 ARHGAP22 GNA14 LMNB2 MFN2 AGPAT2 MMP16 RCN2 ST8SIA4 NCF4 PDIA5 TIMM23 SRI DTX4 RLIM RPS6KB1 KCNN2 ESD DPYSL2 IL2RB
METAP2 GAD1 ZNF84 MMADHC PKN3 UPK1A KDM1B PRAG1 DPM2 TP53BP1 SYTL1 NFXL1 SLC35E2A LGI3 VRK3 SPECC1L BMP8B DCUN1D5 SMARCD3 DDX41 WDR37 NELFCD TUBGCP2 WT1 ETHE1
ADCY9 QPCT VAV2 PPID EPHA4 SRSF10 TMED5 UBE3A SF1 PPFIBP1 FGF18 FGF12 PMS2 FLT4 TIE1 RNF4 SEC24D BACH2 ELK3 TIAM1 WFS1 RBM12 TLE4 PRKACB SFTPC
FANCD2 RPL13 TYMP SAP30 TTC27 ZNF652 MRPS2 SLC38A6 FRYL CTSF TSPYL4 RWDD2B HERC1 MRPL15 COMP CLDND1 KIF21A MIR34C CERS4 UBE2D1 H3C4 NLRP12 RANBP10 TAF5L PITX1

Link: http://ctdbase.org/detail.go?type=disease&acc=MESH:D011230
